# RARG (retinoic acid receptor gamma)

Organism: Homo sapiens
Source: ChEA3 tissue library, other lower GI
Content: genes co-expressed with the factor in samples of this tissue

Co-expressed genes (300):
BMP1, P3H3, EFEMP2, SERPINH1, OLFML3, NFATC4, MARVELD1, ISLR, EFS, PCDHGC3, GPSM1, GPC1, STMN3, OSR2, TSPAN9, NXN, DBN1, CD248, NUMBL, LY6E, SMARCD3, RAB34, THY1, RAB3IL1, STRA6,
PCOLCE, RTL8C, MFGE8, TMEM59L, FGD1, BIN1, CTSF, PTH1R, COPZ2, EBF4, MXRA8, TGFB1I1, CLIP3, CPZ, GYPC, APBB1, NAB2, PCED1A, AP2A1, SERPINF1, ZYX, NLGN2, AHDC1, TWIST2, FKBP10,
SYNGR1, POMGNT2, PLPPR2, SDK1, ECM1, TBX2, IFFO1, PLPP1, EMP3, NRXN2, VASN, ADAMTS7, TEAD2, SRRM3, SMO, P4HA2, SPON2, PALM, PLOD1, KLHL22, TUBG2, FSCN1, SLC45A1, EHD2, HOXD11,
SSC5D, PTMS, ADRA2C, MEIS3, AEBP1, SLC2A8, OAF, LRP3, HAND2, TMEM109, MAGED4B, MXD4, CALHM2, HIC1, RAMP1, EFNB3, APEX1, OSBPL5, FZD2, PLPP7, FBLN2, PHLDB1, TSPAN4, PDLIM4, F10,
CDIP1, PDE4A, HOXA10, CCDC102A, ADISSP, SLC12A4, PTK7, CD99, FOXL2, FXYD1, PACS1, CDK4, ULK1, CMTM3, PPP1R14A, SNX21, HSPA12B, CD99L2, SIX5, KIF26A, SCARF2, EVA1B, MAGED1, KCTD17, DCTD,
EPHB6, RASSF1, C11orf68, CIZ1, PCBP4, HOXA11, DCTN1, FBLN1, SNHG32, CD276, GLIPR2, TMEM256-PLSCR3, LAMC3, DAXX, PHETA2, DLGAP4, IGFBP2, DTX1, SCARA3, NDN, LRPAP1, MFAP2, ANGPTL2, SLC39A13, UBQLN4,
TCF7L1, RTL5, NT5C3B, IGFBP6, DPYSL4, RIC8A, ZCCHC24, EEFSEC, NT5DC2, WNT4, LINC02572, AP2M1, SHMT2, MMP17, CACNB3, CORO2B, MRC2, SNX8, EGLN2, DTX3, CLEC11A, SULF2, BGN, PDLIM7, RARRES2,
NACAD, PTN, NCKAP5L, CPXM1, TMEM119, PRAF2, OBSL1, GSTM5, TMEM198B, TMEM158, PLXND1, FKBP7, CAVIN3, WNT2, B4GALT2, PLD3, BOK, RASL12, MAPK12, CHPF2, NRSN2, BRF2, BCORL1, ADAM11, RP11-231P20.6,
FXYD5, POLDIP3, SLC44A2, CRABP2, CARD9, ST6GALNAC4, HTRA1, C1QTNF1, TAFA5, FHL3, RFTN1, DLG4, APOD, SELENOM, PKIG, ZNF362, SLC4A3, COL6A1, STX5, RTN2, SMPD4, RADIL, SHISA4, MRGPRF, ARHGEF17,
LYNX1, CYB5R3, PRCC, MAGED2, CPT1C, POLR2A, MAGEH1, CDC42EP2, COX7A1, RBP1, FHOD1, ZNF385A, GNL1, LRRC8A, PIANP, DDAH2, SAMD11, GPX7, CRTAP, CLEC3B, NRBP1, CCDC106, NRM, COLGALT1, CDKN2C,
CD81, APOE, FAH, CSDC2, EFHD1, TUBB6, CAMKK1, C3orf18, CNTNAP1, SYDE1, TRIP6, PLPP3, TUBB3, SRM, SLC24A3, ADAMTS10, RIPOR1, TOX2, POLD2, ENG, FBXO17, BMERB1, NSMF, NAT14, OLFM2,
SLC22A17, GPR153, NOTCH3, LDOC1, RPS8, DVL2, SNAPC2, STING1, WDR46, P3H1, SORBS3, ITGB1BP1, CCDC8, PDLIM2, HAAO, FKBP11, ZNF581, PEMT, CORO6, RUSC2, ADAMTSL4, GAA, IFI27L2, B4GALNT4, SEC61B
